G protein-coupled glutamate receptor binding
Mus musculus, Gene Ontology annotations

Binding to a G protein-coupled glutamate receptor (a metabotropic glutamate receptor).

Identifier: GO:0035256
Synonyms: G-protein coupled glutamate receptor binding; metabotropic glutamate receptor binding
Parent terms: is a G protein-coupled receptor binding; is a glutamate receptor binding
Child terms with annotated genes: type 1 metabotropic glutamate receptor binding (2); type 2 metabotropic glutamate receptor binding (1); type 3 metabotropic glutamate receptor binding (5); type 5 metabotropic glutamate receptor binding (6)
Aspect: molecular function
Evidence codes: IBA biological aspect of ancestor; IEA electronic annotation; ISO sequence orthology

Genes annotated directly (4):
- Homer1 (homer scaffolding protein 1): enables, IEA; IBA; ISO
- Homer2 (homer scaffolding protein 2): enables, IEA; IBA; ISO
- Homer3 (homer scaffolding protein 3): enables, IEA; IBA
- Pick1 (protein interacting with C kinase 1): enables, ISO

Further genes annotated to more specific terms (11):
Adora2a Cabp1 Calm1 Calm2 Calm3 Dnm3 Esr1 Fyn Necab2 Nherf1 Prnp
